StemCell_Hoque08_28genes
Homo sapiens, GeneSigDB

Table 2. Cancer-specific methylated genes and their proposed functions

Tissue: Stem Cell
Study organism: Human
Platform: affy_U133A
Source paper: PMID 18413733, Table21

Genes (23):
MCAM, GDAP1L1, ARMC7, SSBP2, PAPSS2, TUBG2, NPTX1, KIF1A, NISCH, PIGH, MAL, RUBCNL, DLL4, TUBB4A, PAK3, CCNA1, B4GALT1, ENPEP, SFRP4, OSMR, ASMTL, NTRK2, OGDHL
